Spen
Mus musculus, miEAA, NPInter mature

microRNAs (19):
mmu-miR-883b-3p, mmu-miR-467b-3p, mmu-miR-142a-3p, mmu-miR-883a-3p, mmu-miR-335-3p, mmu-miR-669b-5p, mmu-miR-297b-3p, mmu-miR-466l-3p, mmu-miR-132-3p, mmu-miR-340-3p, mmu-miR-374b-3p, mmu-miR-466i-3p, mmu-miR-212-3p, mmu-miR-140-3p, mmu-miR-467h, mmu-miR-539-3p, mmu-miR-582-3p, mmu-miR-19a-3p, mmu-miR-467e-3p
